Organism: Bos taurus
Source: Gene Ontology annotations
Aspect: cellular component
Evidence codes: IEA electronic annotation

Genes annotated directly (1):
- CRY2 (cryptochrome circadian regulator 2): part of, IEA

GO term: Cry-Per complex
Nuclear transcriptional repressor complex that is capable of negatively regulating CLOCK-BMAL-dependent transactivation of genes in a delayed negative feedback manner which generates circadian rhythms.
Identifier: GO:1990512
Parent terms: is a transcription repressor complex; is a nuclear protein-containing complex
